Organism: Candidozyma auris
Source: Gene Ontology annotations
Aspect: molecular function
Evidence codes: IEA electronic annotation

Genes annotated directly (3):
- B9J08_000752: enables, IEA
- B9J08_002917: enables, IEA
- B9J08_004747: enables, IEA

GO term: histone H3K14 deacetylase activity, hydrolytic mechanism
Catalysis of the reaction: histone H3 N6-acetyl-L-lysine (position 14) + H2O = histone H3 L-lysine (position 14) + acetate. This reaction represents the removal of an acetyl group from lysine at position 14 of the histone H3 protein.
Identifier: GO:0031078
Synonyms: histone deacetylase activity (H3-K14 specific); histone H3-K14 deacetylase activity
Parent terms: is a histone H3K deacetylase activity; is a histone deacetylase activity, hydrolytic mechanism
